Organism: Homo sapiens
Source: ChEA3 tissue library, retina
Content: genes co-expressed with the factor in samples of this tissue

Co-expressed genes (300):
SQOR, SLC4A11, MALL, SVIL, A4GALT, WNT7B, SECTM1, ECE1, RIPK4, SH3BP1, PLAU, EBI3, RIGI, BBOX1, CRIP1, CXCL1, C3, OSMR, AKR1B1, SHC1, UGT2B7, HAS3, TINAGL1, LAMB3, ITGB3,
IFNAR2, EFNA1, CDC42BPG, HNF1B, IFNGR2, APOL1, ICAM1, TYMP, VDR, KLRC2, AADACL2, CLDN1, HOXD10, CNTNAP3, SLC48A1, LAMC2, CD40, NPNT, CCL20, TNF, TNFAIP2, KIRREL1, PDZK1IP1, COXFA4L3, LRRN4,
CH507-9B2.1, ANO6, ADGRG6, SHH, IER3, THSD4, KLRC3, BICC1, RP11-182I10.1, BIRC3, HELZ2, SFN, SBNO2, CLDN4, FRMD8, PAX2, JAK1, TEX13B, DRC10, S100A11, ZNFX1, SERPINA6, HAVCR1, NFKB2, KLRC4,
OAS3, NCOA3, ME2P1, CXCL2, HOXD11, H2AB3, TIMD4, CD82, MOB3A, APOBEC3C, TAPBP, RBM22P3, TGFA, MYEOV, HMSD, AHNAK, ERRFI1, RP13-644M16.5, RELB, PEDS1-UBE2V1, RAPGEF3, B4GALT5, PLEK2, ZC3H12A, HORMAD1,
IL22RA1, AC013410.2, HMGB2P1, EGFR, RP11-391L3.5, RP5-1049G16.4, RP11-758B24.1, RP6-191P20.3, IRAK2, ENTPD2, CASR, MRPL42P6, LTB, AC013410.1, TGM2, PAX8, ITPR3, RBMX2P2, NTN1, IL17C, RP13-492C18.1, LIF, OR2A7, RBM17P1, KIAA1671,
YBX1P8, SERBP1P4, CHST7, BAIAP2L1, PLD2, PRKAG2, WNT4, FERMT1, NFKB1, RP11-429A20.2, RP13-39P12.2, RP11-129B9.2, DCAF6, ADGRE5, B4GALNT3, KLRC4-KLRK1, TNFSF18, ICOSLG, RP11-231N9.1, ERBB3, GRB7, IFIH1, ANKRD20A11P, TNIP1, RP11-466H18.1,
MYBL2, AC007919.19, PLP2, LL22NC03-88E1.17, FAM133CP, RP11-292B8.2, CLIP2, BCL3, SUCNR1, NPM1P50, S100A6, IL6, OR2AT2P, CD37, ZNF587P1, CMTM3, HMGN1P17, RBPMSLP, ARHGEF35, LAT2, GPRC5D, PRSS22, GALNS, DNAJB6, SNX9,
GAPDHP49, SNX18P13, RAB3D, ARHGEF34P, DENND3, CH17-296N19.1, RP1-308E4.1, NLRP3P1, NDUFA9P1, AC013444.1, MAP3K6, NFU1P2, GPR39, EIF3FP1, UBASH3B, GFPT2, RP13-492C18.2, CDH16, S100A10, RP11-248E9.7, NUAK2, PFN1, COX6CP1, SLC43A1, RP11-312P21.2,
SLC17A3, PRKD1, FKBP1A, VSIG2, SLCO4A1, MICAL3, PARP14, NNMT, FDX1P1, SMURF1, RBM17P2, TSPAN1, SVIL2P, RP11-365D23.4, RPS4XP10, SDC4, RARRES2P6, DLG5, TSPAN18, RPS6KA1, RP5-1041C10.3, OR2AT4, DSC3, ADAT1, AL356585.1,
AL356585.2, CBS, RP11-467P22.5, CD109, TINAG, JUP, AIMP1P2, MIDEAS, IRF1, TRIP10, ARHGEF5, DFFA, ARHGAP29, FGD6, CXCL8, SMAD3, AC083855.5, TRANK1, GNL3L, RP11-403I13.10, SLCO2B1, TNFSF15, RPS5P2, TCL1B, ETV6,
NFKBIA, FBLIM1, RP11-164H5.1, ROR1, TMEM63A, ABTB2, CTD-2331H12.8, DUXAP8, SLC16A5, HOXD9, ELFN2, RP5-1174J21.2, IL18R1, APOBEC3B, SLC25A37, C10orf55, CPNE1, RP11-613E4.5, CDC25B, SH3PXD2B, RP11-686G8.1, RBMS2, TMEM40, CCNJP2, CDC42P1,
INAVA, GSS, RP4-597J3.1, CARS1P2, APOOP1, TP73, STK10, ZFP64, MTND1P32, RNF213, HIGD1AP6, ZNF217, DIAPH1, MOB3C, SPMAP2, EREG, DUXAP9, CTA-313A17.2, RBM17P3, RP11-277P12.6, SHMT1, SPATA32, NF1P2, LRP5L, RPL35AP

Transcription factor: ZBED2 (zinc finger BED-type containing 2)
